Organism: Homo sapiens
Source: Harmonizome dataset GO Biological Process Annotations 2025
Set type: biological process
Association: gene-biological process associations from curated gene annotations
Measurement: association by literature curation

Genes (7):
- PRKD2 (protein kinase D2)
- PKD1 (polycystin 1, transient receptor potential channel interacting)
- HEY2 (hes related family bHLH transcription factor with YRPW motif 2)
- APELA (apelin receptor early endogenous ligand)
- HEY1 (hes related family bHLH transcription factor with YRPW motif 1)
- RBPJ (recombination signal binding protein for immunoglobulin kappa J region)
- ITGB8 (integrin subunit beta 8)

Set: placenta blood vessel development
The process whose specific outcome is the progression of a blood vessel of the placenta over time, from its formation to the mature structure. (Gene Ontology, GO_0060674)
Link: http://amigo.geneontology.org/amigo/term/GO:0060674
